Organism: Homo sapiens
Source: Harmonizome dataset HMDB Metabolites of Enzymes
Set type: metabolite
Association: protein-metabolite associations by manual literature curation
Measurement: association by literature curation

Genes (34):
APOA1, APOA4, APOA5, APOB, APOC3, APOE, CD36, CEL, CES1, CETP, CPT1A, CPT1B, CPT2, DGAT1, DGAT2, LIPA, LIPC, LIPE, LIPF, LIPG, LPL, MGLL, MOGAT1, MOGAT2, MOGAT3,
MTTP, P4HB, PLB1, PNLIP, PNLIPRP1, PNLIPRP2, PNPLA3, PNPLA4, SLC27A1

Set: TG(20:2n6/18:1(11Z)/20:2n6)
Link: http://www.hmdb.ca/metabolites/HMDB53381
